Organism: Homo sapiens
Source: ChEA3 tissue library, retina
Content: genes co-expressed with the factor in samples of this tissue

Co-expressed genes (300):
N4BP2, ZNF678, ZMYM2, PHIP, RIF1, ZNF292, ZNF141, SLCO5A1, ZSCAN23, RASGEF1B, RBM12B, DST, AMER2, FRYL, TTC21B, TRIM13, AC092835.2, CENPC, RFX3, ADGRV1, CPSF6, LRP6, WDR33, SP3, ATF7IP,
CHD7, PHF20L1, CHD1, BAZ2B, TRDMT1, ATM, PHF14, HADHAP1, CAND1, SACS, CNTLN, ANKRD36C, ZBTB10, CNOT6L, PTBP2, CSRNP3, ZNF638, TBL1XR1, CRYBG3, TAS2R64P, PAPOLG, UBR5, NHLRC2, ZNF138, PCM1,
KDM5A, NAA16, CREB1, ZNF644, ZBTB37, STAG1, ATAD2B, LCOR, GADD45G, AC092881.1, ANKRD36, TET1, EML4, PDS5B, AKT3, ANKRD26, SEPSECS, ZNF484, BDP1, TRIM33, ANKRD20A2P, CEP97, STXBP5L, MED13L, ACTG1P18,
ERCC6L2, ZNF704, MON2, DCAF16, RP11-1023L17.1, MTF2, KIAA1958, MPHOSPH9, NSUN6, NIPBL, SNX13, RORB, GUCY1A2, NFXL1, CDH12P2, POU2F1, PGAP1, PLCL2, QTMAN, TPR, GPATCH2, CCDC138, XRN1, ZNF454, AC006042.8,
MTCL3, TAS2R20, ZEB2, WDFY3, DENND1B, TAS2R14, CNTRL, FAM184B, ALG10, FOXP2, SPICE1, AC159540.14, AC125232.1, SPAST, PMS1, TTC23L, MATR3, ZNF451, BARD1, RP11-606P2.1, EMSY, PCF11, GRIK2, SKIL, RP11-486G15.1,
RP11-311B14.1, RB1CC1, ADGRB3, LARP1B, FOXN2, KALRN, PHF3, ADGRL3, ACVR2A, ZNF654, RP11-33B1.1, CCNT2, SNAPC3, TMEM161B, NBEA, ARMC8, ZBTB44, GUSBP9, CXCR6, CNOT2, SECISBP2, FAT3, RP11-213G2.3, CCDC88A, KIAA1586,
IGSF9B, KRIT1, RP11-174C7.3, SP4, ARL5B, TAS2R19, BTG1P1, MEIS1, MAGI1, CCDC60, P2RY1, H2BC3, ILDR2, USP34, ANGEL2, FAM117B, TAS2R15P, DPY19L2, EPC2, ACVR2B, N4BP2L2, PSAPL1, NSD1, RASA1, NRARP,
CEP85L, TUT4, THUMPD2, KBTBD6, INTS8, AF131215.1, ANGPTL1, RCOR3, HMBOX1, RP11-295P9.13, ZBTB41, NR2C2, ANKRD26P4, BIRC6, FAM184A, SSBP2, PCDHGB8P, RP11-673D15.7, ZNF354C, THSD7A, TRMT44, ZNF718, TTLL7, RGS22, SUGT1,
PUM2, PHB1P4, HMGB1P41, DCP2, NKTR, TAS2R31, BCLAF1, OSGEPL1, ACMSD, ZNF670, DENND4C, MAP3K4, RP11-1036F1.1, ZSCAN12, RP11-974F13.5, U2SURP, ZNF197, TAS2R13, GAPDHP42, TAS2R30, ZNF660, ZNF107, PSPC1, GLCCI1, RP11-480I12.2,
KCNRG, RC3H1, PCDHGB9P, TOP2B, ZNF852, KRT18P63, LGR4, RBBP4, LHX9, TAF13P2, GPR22, ANKRD36B, IPMK, NDUFAF7, BTAF1, TMEM170B, GUF1, PANK3, SMARCAD1, SAMTOR, NSD3, ZNF184, PURG, TRAPPC11, PBX1,
FARP2, CEP295, RP11-1264N5.1, SUV39H2, KLHL23, MSL2, ZDHHC21, EXOSC3, WRN, HES5, RIMKLBP2, TNKS, STON2, ANGPTL3, MED23, TAS2R43, ZBTB18, GUSBP2, RPL18P10, PTPN4, CRACD, DHX15, GUSBP3, RP11-154D3.1, KANSL1L,
ANKRD31, INO80D, CADPS, LRRC70, RP11-10G15.4, KCNA3, PVRIG, AC006994.1, ZNF518A, CEP350, AC007256.5, SF3B1, THAP9, TAS2R46, RP11-568G11.4, PRDM13, RP4-777O23.3, AC073109.2, CROCCP3, ZNF250, SCYL3, RC3H2, DEUP1, ZNF721, SLC38A9

Transcription factor: LCORL (ligand dependent nuclear receptor corepressor like)
